Organism: Gallus gallus
Source: Gene Ontology annotations
Aspect: cellular component
Evidence codes: IBA biological aspect of ancestor; IEA electronic annotation; ISS sequence or structural similarity

Genes annotated directly (6):
- INTS9: part of, IEA; IBA; ISS
- INTS6: part of, IBA; IEA
- INTS7: part of, IEA; IBA; ISS
- INTS15: part of, IBA; IEA
- INTS4: part of, IBA; IEA
- INTS11: part of, IEA; ISS

Genes annotated directly: part of, IEA; IBA (4):
INTS10, INTS2, INTS5, INTS1

Genes annotated directly: part of, IEA (4):
- PPP2CA (protein phosphatase 2 catalytic subunit alpha)
- VWA9 (von Willebrand factor A domain containing 9)
- INTS3
- INTS12

GO term: integrator complex
A protein complex that stably associates with the C-terminus of RNA polymerase II and mediates 3'-end processing of small nuclear RNAs generated by RNA polymerase II.
Identifier: GO:0032039
Parent terms: is a nuclear protein-containing complex
